# positive regulation of gluconeogenesis

Organism: Danio rerio
Source: Gene Ontology annotations
Aspect: biological process
Evidence codes: IBA biological aspect of ancestor; IEA electronic annotation

Any process that activates or increases the frequency, rate or extent of gluconeogenesis.

Genes annotated directly (2):
- ctdspl2b (CTD small phosphatase like 2b): involved in, IEA
- ctdspl2a (CTD (carboxy-terminal domain, RNA polymerase II, polypeptide A) small phosphatase like 2a): involved in, IEA

Genes annotated directly: involved in, IBA (5):
prkag2b, prkag3b, gcga, gcgb, prkag2a

Identifier: GO:0045722
Synonyms: up regulation of gluconeogenesis; up-regulation of gluconeogenesis; upregulation of gluconeogenesis
Parent terms: is a regulation of gluconeogenesis; is a positive regulation of biosynthetic process; is a positive regulation of glucose metabolic process
Regulates: positively regulates gluconeogenesis
